Organism: Macaca mulatta
Source: Gene Ontology annotations
Aspect: molecular function
Evidence codes: IEA electronic annotation

Genes annotated directly (2):
- SLC43A3 (solute carrier family 43 member 3): enables, IEA
- SLC29A2 (solute carrier family 29 member 2): enables, IEA

GO term: adenine transmembrane transporter activity
Enables the transfer of adenine, 6-aminopurine, from one side of a membrane to the other.
Identifier: GO:0015207
Parent terms: is a purine nucleobase transmembrane transporter activity
